Smaller luminal cell, Prostate
Mus musculus, CellMarker 2.0

Papers: Regenerative potential of prostate luminal cells revealed by single-cell analysis. Science (New York, N.Y.) 2020 (PMID 32355025)
Tissue: Prostate
Condition: normal

Marker genes (2):
- Krt4 (keratin 4): experiment (PMID 32355025)
- Psca (prostate stem cell antigen): experiment (PMID 32355025)
